Organism: Homo sapiens
Source: DisGeNET, curated associations
Class: Disease or Syndrome

Associated genes (5):
- GLRB (glycine receptor beta): score 0.51; CTD; 0 papers
- SLC6A5 (solute carrier family 6 member 5): score 0.50; CTD; 1 papers
- GLRA1 (glycine receptor alpha 1): score 0.37; CTD; 0 papers
- GPHN (gephyrin): score 0.30; CTD; 0 papers
- ATAD1 (ATPase family AAA domain containing 1): score 0.30; ORPHANET; 1 papers

Disease: Hereditary Hyperexplexia
UMLS: C1835614
